Tbrg1
Mus musculus, miEAA, NPInter mature

microRNAs (10):
- mmu-miR-324-3p
- mmu-miR-3474
- mmu-miR-299a-3p
- mmu-miR-743a-3p
- mmu-miR-488-3p
- mmu-miR-141-3p
- mmu-miR-665-3p
- mmu-miR-883a-3p
- mmu-miR-875-3p
- mmu-miR-883b-3p
